Organism: Mus musculus
Source: miEAA, GO Annotations indirect mature

microRNAs (15):
mmu-miR-1188-5p, mmu-miR-1192, mmu-miR-1195, mmu-miR-122-5p, mmu-miR-139-5p, mmu-miR-15a-5p, mmu-miR-3089-5p, mmu-miR-344d-3p, mmu-miR-344e-3p, mmu-miR-34b-5p, mmu-miR-410-3p, mmu-miR-466l-3p, mmu-miR-495-3p, mmu-miR-541-5p, mmu-miR-546

microRNA set: glycolytic process through fructose-6-phosphate (GO:0061615)
